# SGK3 (serum/glucocorticoid regulated kinase family member 3)

Organism: Homo sapiens
Source: KEA3, Cheng.PPI library
Content: binding partners compiled by Cheng and colleagues

Interacting proteins (6):
- GSK3A (glycogen synthase kinase 3 alpha)
- GSK3B (glycogen synthase kinase 3 beta)
- ITCH (itchy E3 ubiquitin protein ligase)
- NHERF2 (NHERF family PDZ scaffold protein 2)
- PDK1 (pyruvate dehydrogenase kinase 1)
- PDPK1 (3-phosphoinositide dependent protein kinase 1)
